microRNA set: peripheral nervous system axon regeneration (GO:0014012)
Species: Rattus norvegicus
Database: miEAA, GO Annotations indirect mature

microRNAs (5):
rno-miR-29b-3p, rno-miR-423-3p, rno-miR-378a-5p, rno-miR-322-5p, rno-miR-181d-3p
